AP-4 deficiency syndrome
Homo sapiens, GenCC gene-disease validity submissions

Identifier: MONDO:0100176

Genes (4):
- AP4B1 (adaptor related protein complex 4 subunit beta 1): definitive (autosomal recessive, ClinGen) PMID:21620353 PMID:24781758
- AP4E1 (adaptor related protein complex 4 subunit epsilon 1): definitive (autosomal recessive, ClinGen) PMID:20972249 PMID:21620353
- AP4M1 (adaptor related protein complex 4 subunit mu 1): definitive (autosomal recessive, ClinGen) PMID:14572453 PMID:19559397
- AP4S1 (adaptor related protein complex 4 subunit sigma 1): definitive (autosomal recessive, ClinGen) PMID:21620353 PMID:25552650
